# ZNF17 (zinc finger protein 17)

Organism: Homo sapiens
Source: ChEA3 tissue library, lymphatic
Content: genes co-expressed with the factor in samples of this tissue

Co-expressed genes (300):
PROX2, RP11-820K3.4, FCF1P7, AL590762.10, CDCA4P1, RPL13P4, RP11-349G13.1, DPRXP4, SNRPCP4, RPS3AP12, B3GNT4, ATP5PBP1, RPL7P17, RAD51AP1P1, ELOCP19, MTND5P25, COX6B1P5, BCLAF1P1, CTB-179I1.2, POLHP1, RP11-1060J15.3, CTD-2083E4.5, KCNJ9, RP11-330M2.3, RP11-269G24.7,
RP11-382D8.3, RPL35AP23, FBXO28, RP3-425P12.4, RP11-330L19.2, SLC10A2, RPL21P136, RP11-769N21.2, NDUFB4P3, KRT8P23, TUBB3P1, RP4-800M22.2, RP11-365D9.1, SPATA32, RP11-17P16.2, TRBV18, MTCO3P44, ZNF747, RP11-231N9.1, RPL12P21, AC069542.1, RP11-1174L13.2, RPL23AP55, TRBV7-5, FMO8P,
RP3-366N23.4, ZMYND19P1, ZPLD1, RP11-55K22.2, RP11-568G11.5, OR4D10, RP11-326A13.3, QRFP, RP11-162G10.1, IGBP1P1, GAPDHP59, CLEC4GP1, WDCP, RPL13P6, C7orf25, RP11-568K15.2, AMD1P3, MARK2P9, RP11-292B8.2, PCDHGB9P, FGFBP3, IGKV7-3, RP11-317B17.4, CROCCP5, FNDC7,
RP11-611O2.2, CTD-2501B8.1, RP11-177N22.2, AP1B1P1, RP11-101B14.4, BNIP5, RP11-405L18.4, RPS15AP16, C4orf17, ANKRD31, YBX1P8, DCLK3, RP11-173A6.2, AC073476.1, RP11-113K21.1, RP11-506B6.7, ALX4, COX6CP17, VN1R65P, ANGPTL7, REDIC1, BOLA2P2, RP11-101B14.1, AC125238.2, RP11-662B19.1,
CR1L, GJB7, RP11-677N16.1, MTND5P33, CTD-2613O8.1, NEFM, RPL5P30, SLC25A6P3, MTCO3P23, GOLGA2P4, DUXAP7, NPM1P26, DYNLL1P2, NT5CP1, MTND2P19, MTCO1P6, CTD-2218G20.1, RP11-665C16.1, RP11-289A15.1, RP4-744I24.4, AC005154.8, RSL24D1P11, KCNRG, HNRNPA1P35, MTND4LP7,
CLLU1, SMR3B, RPL23AP23, RP11-597M17.3, ARB2BP, PDLIM1P4, RP11-587D21.1, LRRC72, PLET1, AKAP11, AC008759.1, TACR1, NT5C1B-RDH14, C16orf95, DDX11L8, TRAJ35, RPS27P16, AC007919.19, BTBD18, RP1-128O3.5, RP11-136I13.2, RP11-170N16.2, PDZD9, RP11-18B3.2, PPP1R26P1,
RP11-10D7.5, HSD3BP4, IL1RN, OPN1LW, OR2D3, RP11-288K12.1, COQ10BP2, FCF1P2, MTCO1P4, HMGB1P44, RP11-330C7.4, RBAK-RBAKDN, AC011933.2, CATSPERH, AOC2, NUTM1, RP11-430L17.1, ZNF507, YRDCP1, FABP2, HMGB1P20, RPS16P5, SWT1, TRAJ29, RP11-797H7.1,
IGHV1OR16-3, DIO1, MTND1P11, RP11-541E12.1, RP11-271C24.3, MAGOH3P, TPM3P7, FAF2P1, ZNF398, GS1-259H13.7, RP11-299J3.6, TRAJ46, RPS20P4, IGHV5-78, TRAJ21, OR7A5, RP11-255E6.5, AC007899.3, EIF3EP2, TRAJ37, SEC13P1, AC011530.4, RNF138P1, CEACAMP3, ZNF669,
DPY19L2P5, FTLP6, CELA2B, OR11A1, DRC3, AC138517.4, RPL23AP30, ZBTB43, TRAJ2, TRAV38-2DV8, RP11-231P20.6, AC079781.7, GDF5-AS1, ZNF775, SGSM1, RIBC1, DEFB132, ANKRD30BP1, OR5K2, RPL35P3, EREG, DDX11L5, DSC1, RP11-320P11.1, AC073072.1,
CCL28, RP11-479I16.2, C15orf62, RP11-467H10.1, CTD-2010I16.1, ZNF256, FAM9A, RP5-966M1.7, HECW1, IGKV3D-7, CFL1P1, RP11-635N19.2, ZNF736P9Y, GNRH2, PRDX3P1, CUBN, NT5CP2, IGHJ3, MRPL53P1, IGKV3OR2-268, ZFYVE26, TXNL4B, ACBD5, TYW5, SOX8,
ISCA2P1, CUZD1, KCTD9P4, ALOX12B, RP11-551G24.2, RP11-640N20.6, SSX6P, FRG2C, RP11-478C6.1, AC074338.4, RP11-576N17.3, CTD-2012J19.1, IQCF3, RP13-198D9.4, TEX38, ZBTB33, KPNA1, GS1-388B5.3, SRARP, VPS26BP1, CXorf65, RP11-144H23.2, PTK6, BLOC1S5, RP1-152L7.8,
ZNF551, DHRS13, RCVRN, BANF1P1, RP11-358L22.2, VSTM2A, VN1R83P, RP11-332O19.2, PDCL3P5, OVCH1, DNAJC19P5, RP11-766H1.1, AL022345.7, ZNF433, AC125238.3, RP3-425C14.6, AC096921.2, RP11-162A12.3, RP13-580B18.1, C1GALT1P3, TRAJ32, DDTP1, CNTD1, PP2D1, AC140076.1
